Organism: Homo sapiens
Source: Enrichr library Rare Diseases GeneRIF ARCHS4 Predictions
Set type: genes associated with a disease
Resource: https://www.ncbi.nlm.nih.gov/gene/about-generif

Genes (200):
APOBEC3A, TRIM22, CD40, PARP14, NIPAL4, LAP3, IFIT1, SQOR, SOD2, CFLAR, PARP10, GBP1, NCF2, PARP12, TNFAIP8, NFKBIE, ISG15, PILRA, CMPK2, IFIH1, IFIT3, SOCS1, BATF, IL10RA, PTGIR,
ZFYVE26, IRAK2, MSC, GPR31, IL1RN, TYMP, GPR84, RIPK1, MOB3C, IRF5, TNFRSF1B, IFI35, DUSP5, CASP5, TNFSF9, SOCS3, ISG20, DRAM1, EPSTI1, BCL3, PI4K2B, STAT5A, NBN, SLC15A3, MX1,
TNIP3, HAPLN3, RELB, EIF2AK2, PARP9, OASL, BATF2, SHFL, CXCL10, NEURL3, CD274, NINJ1, NLRC5, PTGS2, OAS3, GBP4, TAP1, IFI44L, NFKB1, HELZ2, CASP4, TRIM25, UNC93B1, GPR42, IL15RA,
ICAM1, CLCF1, CCRL2, TFEC, STAT2, LITAF, IFIT2, PLSCR1, IFNB1, PHF11, FCAMR, SLAMF7, PIK3AP1, DUSP2, TLR8, CLEC4E, KYNU, ADGRE2, APOL3, CCL3L3, RTP4, RNF144B, OSCAR, RNF19B, LYN,
PTX3, LGALS9, ZC3H12A, STAT1, CCL3, APOL6, TMEM106A, PIK3R5, FFAR3, AMPD3, NOD2, LILRB2, DDX60L, IFI6, TRIM21, LACTB, HCK, GCH1, ETV7, ZNFX1, NOD1, OAS2, TDRD7, RSAD2, IRF9,
CXCL11, SLFN5, ZNF267, USP18, USP12, XAF1, SAMD9L, ELF4, ZNRF2, NFKB2, APOL2, IL27, SIGLEC1, TRAF1, SAMD9, IDO1, DDX60, WIPF1, GRAMD1A, IFI44, WARS1, P2RX7, OGFRL1, TNFAIP2, TNIP1,
ABTB2, SAMSN1, NMI, RIGI, TNFSF10, CCR5, CD80, GBP2, PLAUR, SLC25A28, MMP19, MYO1G, IRF7, IL10, ACOD1, LILRB4, MX2, SLAMF1, HIVEP2, HERC6, RNF213, PML, GPR132, PFKFB3, PTPN1,
TLR2, CGAS, IRF1, ADORA2A, DTX3L, GBP5, SLC2A6, LCP2, STX11, N4BP1, KMO, OAS1, TRANK1, TICAM1, EHD1, SP110, SP100, CCR7, ADPRH, TNF, LILRB1, MCOLN2, IRF2, DHX58, LILRA6

Gene list: Aicardi syndrome
